Organism: Homo sapiens
Source: Alliance of Genome Resources disease annotations
Evidence codes: IAGP association of genotype and phenotype

Associated genes (1):
- DNALI1 (dynein axonemal light intermediate chain 1): implicated, IAGP

Disease: spermatogenic failure 83
A spermatogenic failure characterized by asthenozoospermia and multiple flagella morphological defects due to loss in the inner dynein arms that has material basis in homozygous mutation in the DNALI1 gene on chromosome 1p34.3.
Identifier: DOID:0070582
Synonyms: SPGF83
Parent terms: is a autosomal recessive disease; is a spermatogenic failure; is a Asthenozoospermia
